Thioridazine hydrochloride
Homo sapiens, DSigDB

Evidence: text mining of abstracts

Genes named with it (3):
- CDT1 (chromatin licensing and DNA replication factor 1): PMID 22199281, 22157679, 24692704, 24692704, 24292587, 23165143
- CYP2C8 (cytochrome P450 family 2 subfamily C member 8): PMID 23476805, 23476805, 23476805, 19923256, 23226058, 23226058
- TNFRSF13C (TNF receptor superfamily member 13C): PMID 20859110, 24130798, 21348624, 22817951, 21983455, 22044918
